Gangliocytoma
Homo sapiens, Enrichr library Rare Diseases AutoRIF Gene Lists

Set type: genes associated with a disease
Resource: https://amp.pharm.mssm.edu/geneshot/

Genes (100):
HRAS, HMGA2, CGA, NGF, GPI, BRAF, GFAP, AKT1, CASP9, ALK, NTS, FH, PHOX2B, C2, GNS, VEGFA, FAS, CD44, WT1, MAL, KIT, NPY, KRAS, NODAL, CDKN2A,
CA2, NF2, BIRC5, GAL, IGF2, BAD, EGF, HMGA1, FASLG, DBH, NGFR, L1CAM, KY, SDHB, POMC, GHRH, GDA, FADD, TP53, STK11, CASP3, THBS1, TNFSF10, MTOR, SDHA,
ANG, RGN, PGP, PCNA, EGFR, STAR, PRKN, CNTF, MVD, MAP2, AFP, PTEN, MEN1, RASSF1, GDNF, POLE, NRAS, MYC, GAN, BCR, CALB2, NCAM1, SDHD, VHL, CASP8,
C7, FOS, PRL, AGA, VIP, CD34, C5, IDH1, MARCO, CCND1, MYCN, MKI67, SRI, CEACAM5, CRH, TNF, C3, RET, NF1, ADCYAP1, MARS1, CGN, ARC, EFS, SDHC
